MP:0004392 abnormal CD8-positive, alpha-beta T cell physiology
Mus musculus, Enrichr library MGI Mammalian Phenotype 2017

Set type: genes associated with a phenotype

Genes (27):
- Bbc3 (BCL2 binding component 3)
- Bcl2l11 (BCL2 like 11)
- Cd274 (CD274 antigen)
- Cd70 (CD70 antigen)
- Cd8a (CD8 subunit alpha)
- Erap1 (endoplasmic reticulum aminopeptidase 1)
- Foxp3 (forkhead box P3)
- G6pc2 (glucose-6-phosphatase, catalytic, 2)
- Havcr2 (hepatitis A virus cellular receptor 2)
- Hsh2d (hematopoietic SH2 domain containing)
- Ifnar1 (interferon (alpha and beta) receptor 1)
- Il12b (interleukin 12b)
- Il15 (interleukin 15)
- Il21r (interleukin 21 receptor)
- Il23a (interleukin 23, alpha subunit p19)
- Inpp5d (inositol polyphosphate-5-phosphatase D)
- Mcl1 (myeloid cell leukemia sequence 1)
- Pdcd1lg2 (programmed cell death 1 ligand 2)
- Pik3cg (phosphatidylinositol-4,5-bisphosphate 3-kinase catalytic subunit gamma)
- Ppp3cb (protein phosphatase 3, catalytic subunit, beta isoform)
- Prkd2 (protein kinase D2)
- Psme2 (proteasome (prosome, macropain) activator subunit 2 (PA28 beta))
- Rras2 (RAS oncogene related 2)
- Lat2 (linker for activation of T cells family, member 2)
- Stk4 (serine/threonine kinase 4)
- Vav1 (vav guanine nucleotide exchange factor 1)
- Xcr1 (chemokine (C motif) receptor 1)
